microRNA set: negative regulation of monocyte differentiation (GO:0045656)
Species: Mus musculus
Database: miEAA, GO Annotations indirect mature

microRNAs (33):
mmu-miR-34b-5p, mmu-miR-804, mmu-miR-669m-5p, mmu-miR-10a-5p, mmu-miR-691, mmu-miR-139-5p, mmu-let-7c-5p, mmu-miR-3082-5p, mmu-miR-466n-5p, mmu-miR-875-3p, mmu-miR-709, mmu-miR-107-3p, mmu-miR-451a, mmu-miR-466h-5p, mmu-miR-466m-5p, mmu-miR-210-3p, mmu-miR-759, mmu-miR-10b-5p, mmu-miR-149-5p, mmu-miR-615-5p, mmu-miR-876-5p, mmu-miR-3074-5p, mmu-miR-122-5p, mmu-miR-1199-5p, mmu-miR-3089-5p,
mmu-miR-466f-3p, mmu-miR-155-5p, mmu-miR-5135, mmu-miR-449a-5p, mmu-miR-466j, mmu-miR-195a-5p, mmu-miR-1195, mmu-miR-706
